Organism: Drosophila melanogaster
Source: FlyBase phenotype annotations (phenotypic class, or the anatomical structure affected)

Genes whose perturbation gives this phenotype (24):
- Rtel1 (Regulator of telomere elongation helicase 1): Rtel1<xp409> (decreased number, larval stage) PMID:34644293
- CtBP (C-terminal Binding Protein): CtBP<87De-10> (somatic clone) PMID:18593558
- eIF4E1 (eukaryotic translation initiation factor 4E1): eIF4E1<S058911> (decreased number, somatic clone) PMID:40067813
- Mgtor (Megator): Mgtor<k03905> (adult stage, somatic clone) PMID:26714316
- shv (shriveled): shv<1> PMID:27191715
- Socs36E (Suppressor of cytokine signaling at 36E): Socs36E<EY06665> (male) PMID:20143337; Socs36E<PZ1647> (somatic clone) PMID:19797664; Socs36E<EY06665> (male, somatic clone) PMID:20143337
- eIF3d1 (eukaryotic translation initiation factor 3 subunit d1): eIF3d1<EY05735> (decreased number, somatic clone) PMID:40067813; eIF3d1<EP-654a> (decreased number, somatic clone) PMID:40067813
- Pc (Polycomb): Pc<15> (somatic clone, spermatogenesis) PMID:28698559
- hop (hopscotch): hop<25> PMID:11752574
- Ras85D (Ras oncogene at 85D): Ras85D<ΔC40B> (male, somatic clone) PMID:20143337
- gig (gigas): gig<192> (somatic clone) PMID:34898607
- E(Pc) (Enhancer of Polycomb): E(Pc)<1> (somatic clone) PMID:28196077
- Stat92E (Signal-transducer and activator of transcription protein at 92E): Stat92E<85C9> (somatic clone) PMID:18593558; Stat92E<06346> (somatic clone) PMID:18593558; Stat92E<j6C8> (male, somatic clone) PMID:20143337; 3 more
- His2Av (Histone H2A variant): His2Av<810> (somatic clone) PMID:24244183
- shg (shotgun): shg<1> PMID:18641633
- zfh1 (Zn finger homeodomain 1): zfh1<65.34> (somatic clone) PMID:18593558; zfh1<75.26> (somatic clone) PMID:18593558
- esg (escargot): esg<Δ> (decreased number, somatic clone) PMID:38987866
- chinmo (Chronologically inappropriate morphogenesis): chinmo<1> (adult stage, somatic clone) PMID:20412771; chinmo<M33> (adult stage, somatic clone) PMID:20412771
- Tsc1 (Tsc1): Tsc1<Q87X> (somatic clone) PMID:34898607; Tsc1<29> (somatic clone) PMID:34898607
- jus (julius seizure): jus<iso7.8> (adult stage) PMID:26440886
- bam (bag of marbles): bam<hs.PO> (male limited, heat sensitive) PMID:19664993
- CadN (Cadherin-N): CadN<M12> (adult stage) PMID:26440886
- eIF4A (eukaryotic translation initiation factor 4A): eIF4A<1006> (decreased number, somatic clone) PMID:40067813; eIF4A<1013> (decreased number, somatic clone) PMID:40067813
- Pten (Phosphatase and tensin homolog): Pten<dj189> (somatic clone) PMID:34898607

Phenotype: cyst progenitor cell
A somatic stem cell; Mother of cyst cells; Associated with the hub of the germinal center and with male germline stem cells.
Identifier: FBbt:00004933
Synonyms: CySC; somatic cyst stem cell
Parent terms: is a gonadal somatic stem cell; is a somatic cell of testis; part of germinal proliferation center
